MP:0000445 short snout
Mus musculus, Enrichr library MGI Mammalian Phenotype 2017

Set type: genes associated with a phenotype

Genes (103):
- Adamts2 (ADAM metallopeptidase with thrombospondin type 1 motif 2)
- Lrig3 (leucine-rich repeats and immunoglobulin-like domains 3)
- Fgfr3 (fibroblast growth factor receptor 3)
- Frem1 (Fras1 related extracellular matrix protein 1)
- Hspg2 (perlecan (heparan sulfate proteoglycan 2))
- Bmp5 (bone morphogenetic protein 5)
- Pth1r (parathyroid hormone 1 receptor)
- Ryk (receptor-like tyrosine kinase)
- Ror2 (receptor tyrosine kinase-like orphan receptor 2)
- Kdf1 (keratinocyte differentiation factor 1)
- Msx1 (msh homeobox 1)
- Vps25 (vacuolar protein sorting 25)
- Dnah5 (dynein, axonemal, heavy chain 5)
- Daam2 (dishevelled associated activator of morphogenesis 2)
- Pax6 (paired box 6)
- Ihh (Indian hedgehog)
- Dvl3 (dishevelled segment polarity protein 3)
- Npr2 (natriuretic peptide receptor 2)
- Itgb1bp1 (integrin beta 1 binding protein 1)
- Sox9 (SRY (sex determining region Y)-box 9)
- Mmp14 (matrix metallopeptidase 14 (membrane-inserted))
- Col2a1 (collagen, type II, alpha 1)
- Xylt1 (xylosyltransferase 1)
- Lmna (lamin A)
- Rpl38 (ribosomal protein L38)
- Qsox1 (quiescin Q6 sulfhydryl oxidase 1)
- Tubb2b (tubulin, beta 2B class IIB)
- Acan (aggrecan)
- Sfn (stratifin)
- Arsb (arylsulfatase B)
- Lrp2 (low density lipoprotein receptor-related protein 2)
- Vdr (vitamin D (1,25-dihydroxyvitamin D3) receptor)
- Kmt2a (lysine (K)-specific methyltransferase 2A)
- Gusb (glucuronidase, beta)
- Frem2 (Fras1 related extracellular matrix protein 2)
- Cdk2ap1 (cyclin dependent kinase 2 associated protein 1)
- Wnt5a (WNT family member 5A)
- Slc35d1 (solute carrier family 35 (UDP-glucuronic acid/UDP-N-acetylgalactosamine dual transporter), member D1)
- Mir140 (microRNA 140)
- Satb2 (special AT-rich sequence binding protein 2)
- Sirt1 (sirtuin 1)
- Pds5b (PDS5 cohesin associated factor B)
- Prickle1 (prickle planar cell polarity protein 1)
- Gtf2ird1 (general transcription factor II I repeat domain-containing 1)
- Hic1 (hypermethylated in cancer 1)
- Fgfr2 (fibroblast growth factor receptor 2)
- Mmp2 (matrix metallopeptidase 2)
- Pfas (phosphoribosylformylglycinamidine synthase (FGAR amidotransferase))
- Fos (Fos proto-oncogene, AP-1 transcription factor subunit)
- Opa3 (optic atrophy 3)
- Ptk7 (PTK7 protein tyrosine kinase 7)
- Fgf6 (fibroblast growth factor 6)
- Crebbp (CREB binding protein)
- Alkbh1 (alkB homolog 1, histone H2A dioxygenase)
- Irf6 (interferon regulatory factor 6)
- Dock1 (dedicator of cytokinesis 1)
- THUMPD3-AS1
- Hapln1 (hyaluronan and proteoglycan link protein 1)
- Hesx1 (homeobox gene expressed in ES cells)
- Dnmt3b (DNA methyltransferase 3B)
- Pbx1 (pre B cell leukemia homeobox 1)
- Ddr2 (discoidin domain receptor family, member 2)
- Dlx5 (distal-less homeobox 5)
- Prkra (protein kinase, interferon inducible double stranded RNA dependent activator)
- Dlg1 (discs large MAGUK scaffold protein 1)
- Apaf1 (apoptotic peptidase activating factor 1)
- Rai1 (retinoic acid induced 1)
- Alx4 (aristaless-like homeobox 4)
- Baz1b (bromodomain adjacent to zinc finger domain, 1B)
- Tnfrsf11a (tumor necrosis factor receptor superfamily, member 11a, NFKB activator)
- E2f4 (E2F transcription factor 4)
- Adamts6 (ADAM metallopeptidase with thrombospondin type 1 motif 6)
- Pdgfrb (platelet derived growth factor receptor, beta polypeptide)
- Igf2bp1 (insulin-like growth factor 2 mRNA binding protein 1)
- Hyal2 (hyaluronoglucosaminidase 2)
- Fgfr1 (fibroblast growth factor receptor 1)
- Gldc (glycine decarboxylase)
- Bcl2 (B cell leukemia/lymphoma 2)
- Nek1 (NIMA (never in mitosis gene a)-related expressed kinase 1)
- Asph (aspartate-beta-hydroxylase)
- Fbln5 (fibulin 5)
- Trip11 (thyroid hormone receptor interactor 11)
- Col11a2 (collagen, type XI, alpha 2)
- Wwp2 (WW domain containing E3 ubiquitin protein ligase 2)
- Gtf2i (general transcription factor II I)
- Ostm1 (osteopetrosis associated transmembrane protein 1)
- Tmco1 (transmembrane and coiled-coil domains 1)
- Ltbp1 (latent transforming growth factor beta binding protein 1)
- Ednra (endothelin receptor type A)
- Tfap2a (transcription factor AP-2, alpha)
- Foxc1 (forkhead box C1)
- Plxnd1 (plexin D1)
- Mia3 (MIA SH3 domain ER export factor 3)
- Chuk (conserved helix-loop-helix ubiquitous kinase)
- Trpm6 (transient receptor potential cation channel, subfamily M, member 6)
- Ltbp3 (latent transforming growth factor beta binding protein 3)
- Prdm16 (PR domain containing 16)
- Inppl1 (inositol polyphosphate phosphatase-like 1)
- Ift172 (intraflagellar transport 172)
- Col11a1 (collagen, type XI, alpha 1)
- Fbxo11 (F-box protein 11)
- Sh3pxd2b (SH3 and PX domains 2B)
- Pthlh (parathyroid hormone-like peptide)
